GO term: pyridoxal kinase activity
Species: Sus scrofa
Database: Gene Ontology annotations
Description: Catalysis of the reaction: ATP + pyridoxal = ADP + pyridoxal 5'-phosphate.
Identifier: GO:0008478
Parent terms: is a kinase activity; is a phosphotransferase activity, alcohol group as acceptor
Aspect: molecular function
Evidence codes: EXP inferred from experiment; IBA biological aspect of ancestor; IEA electronic annotation

Genes annotated directly (1):
- PDXK (pyridoxal kinase): enables, EXP PMID:9924807; IEA; IBA
